microRNA set: GO0030539 male genitalia development
Species: Homo sapiens
Database: miEAA, miRWalk GO mature

microRNAs (52):
hsa-miR-125b-5p, hsa-miR-126-3p, hsa-miR-30a-5p, hsa-miR-335-5p, hsa-miR-196a-5p, hsa-miR-148b-3p, hsa-miR-18a-3p, hsa-miR-192-5p, hsa-miR-1260b, hsa-miR-484, hsa-miR-22-3p, hsa-miR-34c-5p, hsa-miR-34a-5p, hsa-miR-132-3p, hsa-miR-760, hsa-miR-21-5p, hsa-miR-149-5p, hsa-miR-145-5p, hsa-miR-222-3p, hsa-miR-122-5p, hsa-miR-744-5p, hsa-miR-324-3p, hsa-miR-128-3p, hsa-miR-221-3p, hsa-miR-15a-5p,
hsa-miR-423-3p, hsa-miR-429, hsa-miR-505-3p, hsa-miR-193b-3p, hsa-miR-214-3p, hsa-miR-34b-3p, hsa-miR-140-5p, hsa-miR-215-5p, hsa-miR-124-3p, hsa-miR-93-5p, hsa-miR-10a-5p, hsa-miR-1226-3p, hsa-miR-16-5p, hsa-miR-142-3p, hsa-miR-186-5p, hsa-miR-92a-3p, hsa-miR-200a-3p, hsa-miR-181a-5p, hsa-miR-522-3p, hsa-miR-532-3p, hsa-miR-98-5p, hsa-miR-155-5p, hsa-miR-103a-3p, hsa-miR-212-3p, hsa-miR-24-3p,
hsa-miR-331-3p, hsa-miR-99a-5p
